NQO2 (Homo sapiens): relations recorded in curated interaction databases

NQO2 interacts with CENPF (BioGRID) [PMID 22939629]; CHUK (BioGRID) [PMID 36736316]; COPS5 (IntAct/BioGRID) [PMID 21145461]; CRAT (BioGRID) [PMID 35831314]; CTBP2 (BioGRID) [PMID 30585266]; DDIT4L (IntAct/BioGRID) [PMID 32296183]; DGCR6 (IntAct/BioGRID) [PMID 24722188]; EFHC1 (IntAct/BioGRID) [PMID 32296183]; EGFR (IntAct) [PMID 24189400]; ELMO2 (BioGRID) [PMID 35831314]; GORASP2 (IntAct/BioGRID/HPRD) [PMID 16189514, 31515488, 32296183]; HLA-A (IntAct) [PMID 34591642]; HNRNPL (BioGRID) [PMID 28611215]; HSCB (IntAct) [PMID 24606901]; IKBKB (BioGRID) [PMID 36736316]; IL32 (BioGRID) [PMID 25178676]; IRAK3 (BioGRID) [PMID 36736316]; LRRC7 (BioGRID) [PMID 25416956, 32296183]; MOV10 (BioGRID) [PMID 22658674]; NSF (BioGRID) [PMID 33961781]; NXF1 (BioGRID) [PMID 22658674]; PARS2 (BioGRID) [PMID 33961781]; PRNP (IntAct/BioGRID) [PMID 29791485]; RELB (IntAct) [PMID 14743216]; RHOB (IntAct) [PMID 19637314].
NQO2 interacts with RPS6KA2 (BioGRID) [PMID 22939629]; RPS6KB1 (BioGRID) [PMID 36736316]; RPS6KB2 (BioGRID) [PMID 36736316]; SPG21 (IntAct/BioGRID) [PMID 32296183]; TRIM67 (BioGRID) [PMID 36215168].
NQO2 is in a complex with AKT1 (CORUM) [PMID 24968355].